Organism: Mus musculus
Source: TFLink, small-scale evidence

Targets (1):
- Cdkn2a (cyclin dependent kinase inhibitor 2A): inferred by curator [TRRUST]; PMID 20808772, 29087512

Transcription factor: Zfp277 (zinc finger protein 277)
